transketolase activity
Homo sapiens, Gene Ontology annotations

Catalysis of the reversible transfer of a 2-carbon ketol group (CH2OH-CO-) from a ketose phosphate donor to an aldose phosphate acceptor.

Identifier: GO:0004802
Parent terms: is a transketolase or transaldolase activity
Aspect: molecular function
Evidence codes: EXP inferred from experiment; IBA biological aspect of ancestor; IDA direct assay; IEA electronic annotation; TAS traceable author statement

Genes annotated directly (3):
- TKTL1 (transketolase like 1): enables, EXP PMID:15991799; TAS PMID:8838793; IEA; IBA
- TKTL2 (transketolase like 2): enables, IEA; IBA
- TKT (transketolase): enables, IDA PMID:20667822; EXP PMID:27259054; IDA PMID:8419340; IDA PMID:9357955; 3 more
